Disease: purine-pyrimidine metabolic disorder
Species: Danio rerio
Database: Alliance of Genome Resources disease annotations
Description: An inherited metabolic disorder involving dysfunction of purine and pyrimidine metabolism.
Identifier: DOID:653
Synonyms: inborn errors of purine-pyrimidine metabolism; purine-pyrimidine metabolism, inborn errors
Parent terms: is a inherited metabolic disorder
Child terms with annotated genes: adenylosuccinase lyase deficiency (1); orotic aciduria (2); xanthinuria (4); adenine phosphoribosyltransferase deficiency (1); poor metabolism of thiopurines (3); phosphoribosylpyrophosphate synthetase superactivity (2); gout (16); dihydropyrimidine dehydrogenase deficiency (3); Lesch-Nyhan syndrome (3); adenosine deaminase deficiency (2); purine nucleoside phosphorylase deficiency (5)
Evidence codes: IEA electronic annotation

Associated genes (7):
- atic (5-aminoimidazole-4-carboxamide ribonucleotide formyltransferase/IMP cyclohydrolase): implicated via orthology, IEA based on ATIC (Hsa)
- dpys (dihydropyrimidinase): implicated via orthology, IEA based on DPYS (Hsa)
- pnp4b (purine nucleoside phosphorylase 4b): implicated via orthology, IEA based on PNP (Hsa)
- pnp5a (purine nucleoside phosphorylase 5a): implicated via orthology, IEA based on PNP (Hsa)
- pnp5b (purine nucleoside phosphorylase 5b): implicated via orthology, IEA based on PNP (Hsa)
- pnp6 (purine nucleoside phosphorylase 6): implicated via orthology, IEA based on PNP (Hsa)
- umps (uridine monophosphate synthetase): implicated via orthology, IEA based on UMPS (Hsa)

Further genes annotated to more specific terms (32):
a1cf, abcg2a, abcg2d, ada, ada2b, adrb3a, adrb3b, adsl, aox5, aox6, aprt, cad, dpyda, dpydb, hp, hprt1, mmp2, mmp30, mmp9, mocos, nudt15, pnp4a, prps1a, prps1b, si:ch1073-513e17.1,
tpmt.1, tpmt.2, trpa1a, trpa1b, uox, xdh, xrcc1
